# PMC10854459__F8

Organism: Homo sapiens
Source: Harmonizome dataset PFOCR Pathway Figure Associations 2024
Set type: pathway
Association: protein-pathway associations extracted from figures in published literature
Measurement: association by literature curation

Anticancer role of JAC in AGS cells (Pathway Figure Optical Character Recognition, )

Genes (9):
- BAD (BCL2 associated agonist of cell death)
- CDH1 (cadherin 1)
- CDH2 (cadherin 2)
- CDK2 (cyclin dependent kinase 2)
- CDK4 (cyclin dependent kinase 4)
- CDK6 (cyclin dependent kinase 6)
- CTNNB1 (catenin beta 1)
- STAT3 (signal transducer and activator of transcription 3)
- WNT3A (Wnt family member 3A)

Study: PMC10854459
Link: https://pfocr.wikipathways.org/figures/PMC10854459__F8.html
